Tazobactam
Homo sapiens, DSigDB

Evidence: text mining of abstracts

Genes named with it (4):
- AIP (AHR interacting HSP90 co-chaperone): PMID 24396980, 21556218, 21814800, 21875338, 20561917, 22460828
- CYLD (CYLD lysine 63 deubiquitinase): PMID 21393211, 21555770, 21654112, 24871975, 23062714, 21276715
- EFEMP2 (EGF-like fibulin extracellular matrix protein 2): PMID 23132253, 22808729, 22808691, 24989663, 22348803, 23492993
- KSR1 (kinase suppressor of ras 1): PMID 24321765, 24195167, 21983195, 20715554, 23841273, 23564330
